Organism: Mus musculus
Source: miEAA, GO Annotations indirect mature

microRNAs (29):
- mmu-miR-24-3p
- mmu-miR-5135
- mmu-miR-449a-5p
- mmu-miR-1199-5p
- mmu-miR-339-5p
- mmu-miR-34c-5p
- mmu-miR-10a-5p
- mmu-miR-3082-5p
- mmu-miR-449b
- mmu-miR-466f-3p
- mmu-miR-3106-5p
- mmu-miR-665-3p
- mmu-miR-1195
- mmu-miR-449c-5p
- mmu-miR-1896
- mmu-miR-546
- mmu-miR-10b-5p
- mmu-miR-136-5p
- mmu-miR-139-5p
- mmu-miR-3079-5p
- mmu-miR-34a-5p
- mmu-miR-709
- mmu-miR-3089-5p
- mmu-miR-804
- mmu-miR-298-5p
- mmu-miR-342-3p
- mmu-miR-34b-5p
- mmu-miR-706
- mmu-miR-759

microRNA set: tRNA N1-guanine methylation (GO:0002939)
